Disease: craniofrontonasal syndrome
Species: Danio rerio
Database: Alliance of Genome Resources disease annotations
Description: A syndrome that has material basis in mutation in the EFNB1 gene on chromosome Xq13 and is characterized in hemizygous males by hypertelorism and with greater severity in females by frontonasal dysplasia, craniofacial asymmetry, craniosynostosis, bifid nasal tip, grooved nails, wiry hair, and abnormalities of the thoracic skeleton.
Identifier: DOID:14737
Synonyms: CFND; CFNS; craniofrontonasal dysostosis; craniofrontonasal dysplasia; EFNB1-related condition
Parent terms: is a X-linked dominant disease; is a syndrome; is a Craniofacial Abnormalities
Evidence codes: IEA electronic annotation

Associated genes (1):
- efnb1 (ephrin B1): implicated via orthology, IEA based on EFNB1 (Hsa), Efnb1 (Mmu)
